Gene set: rna destabilization
Species: Homo sapiens
Database: Harmonizome dataset GO Biological Process Annotations
Description: Any process that decreases the stability of an RNA molecule, making it more vulnerable to degradative processes. (Gene Ontology, GO_0050779)
Link: http://amigo.geneontology.org/amigo/term/GO:0050779
Set type: biological process
Association: gene-biological process associations from curated gene annotations
Measurement: association by literature curation

Genes (10):
- CNOT6L (CCR4-NOT transcription complex subunit 6 like)
- CPEB3 (cytoplasmic polyadenylation element binding protein 3)
- DXO (decapping exoribonuclease)
- METTL14 (methyltransferase 14, N6-adenosine-methyltransferase non-catalytic subunit)
- METTL3 (methyltransferase 3, N6-adenosine-methyltransferase complex catalytic subunit)
- MEX3D (mex-3 RNA binding family member D)
- QKI (QKI, KH domain containing RNA binding)
- TNFRSF1B (TNF receptor superfamily member 1B)
- TRIM71 (tripartite motif containing 71)
- ZFP36 (ZFP36 zinc finger CCCH-type)
